mir-129
Mus musculus, miEAA, miRBase Family precursor

microRNAs (3):
- mmu-mir-129-1
- mmu-mir-129-2
- mmu-mir-129b
